Organism: Homo sapiens
Source: Gene Ontology annotations
Aspect: biological process
Evidence codes: IMP mutant phenotype

Genes annotated directly (2):
- CENPQ (centromere protein Q): involved in, IMP PMID:25395579
- TRAPPC12 (trafficking protein particle complex subunit 12): involved in, IMP PMID:25918224

GO term: positive regulation of protein localization to kinetochore
Any process that activates or increases the frequency, rate or extent of protein localization to kinetochore.
Identifier: GO:1905342
Synonyms: positive regulation of protein localisation to kinetochore; up regulation of protein localisation to kinetochore; up regulation of protein localization to kinetochore; up-regulation of protein localisation to kinetochore; up-regulation of protein localization to kinetochore; upregulation of protein localisation to kinetochore
Parent terms: is a positive regulation of protein localization; is a regulation of protein localization to kinetochore
Regulates: positively regulates protein localization to kinetochore
